bizarre leiomyoma
Homo sapiens, Harmonizome dataset DISEASES Text-mining Gene-Disease Association Evidence Scores

Set type: disease
Association: gene-disease associations from automated text-mining of biomedical literature
Measurement: association by text-mining

Genes (20):
CLEC2A, TP53, MED12, CDKN2A, TP63, RCC1, CALD1, PGR, FGF19, ESR1, APPL1, DNM2, KIT, MIB1, CD34, NTS, CCNB1, MLANA, KRT5, CDK2
